Term: colorectal adenocarcinoma cell
Species: Homo sapiens
Database: TISSUES (Jensen lab), knowledge channel; confidence from 1 to 5
Description: Adenocarcinoma cell related to the colon and/or rectum.
Identifier: BTO:0000035
Parent terms: is a rectal cancer cell; is a colonic cancer cell; is a adenocarcinoma cell
Child terms with annotated genes: colonic adenocarcinoma cell (77)
Aspect: BrendaTissueOBO

Genes annotated directly: confidence 4, UniProtKB-RC (77):
MRPL49, SUMO1, RPS3, UMPS, SLC25A3, IQCB1, ANXA7, RPS29, IGF2BP2, NOS2, RPL13, WWOX, TYMS, CLIC5, ANXA13, SULT1A1, SRP14, RAN, ABCB5, BTF3, NOXA1, UBE2V1, NR4A1, RUVBL1, DDOST,
PYGB, ADGRE5, MYO10, SMAD2, CEACAM1, CAD, NIP7, ASMTL, CDK5RAP3, RNGTT, CLDN7, CARS2, RPL3, RAP1B, ITPA, NDUFB9, KIF18A, ZG16, EIF6, RPS15A, SRSF1, SLC11A2, CDC20, RPL9, ATIC,
NCF2, EREG, ANXA2, GAPDH, CTNNB1, CAMLG, GTF2I, TGM2, RPS6, ASPM, ABCE1, B3GALT5, NOTUM, FOXH1, UBE2S, CD44, RPS8, RPS20, FTH1, PEX19, DEAF1, CDH17, B3GALT1, PTOV1, GOLGA2,
PGK1, ALAS1
